Organism: Candida albicans SC5314
Source: Gene Ontology annotations
Aspect: molecular function
Evidence codes: IBA biological aspect of ancestor; IEA electronic annotation

Genes annotated directly (4):
- AVT4 (Avt4p): enables, IBA
- AVT7 (Avt7p): enables, IBA
- CAALFM_C604110WA (aspartate/glutamate transporter): enables, IEA; IBA
- CAALFM_C305460WA (uncharacterized protein): enables, IBA

GO term: L-tyrosine transmembrane transporter activity
Enables the transfer of L-tyrosine from one side of a membrane to the other. L-tyrosine is 2-amino-3-(4-hydroxyphenyl)propanoic acid.
Identifier: GO:0005302
Synonyms: L-tyrosine permease activity
Parent terms: is a aromatic amino acid transmembrane transporter activity; is a L-amino acid transmembrane transporter activity
